Disease: developmental and epileptic encephalopathy 105
Species: Xenopus tropicalis
Database: Alliance of Genome Resources disease annotations
Description: A developmental and epileptic encephalopathy characterized by onset of seizures and pituitary insufficiency in the first weeks or months of life with profoundly impaired development that has material basis in homozygous or compound heterozygous mutation in the HID1 gene on chromosome 17q25.
Identifier: DOID:0070391
Synonyms: DEE105; Developmental and Epileptic Encephalopathy 105 with Hypopituitarism; early infantile epileptic encephalopathy 105
Parent terms: is a autosomal recessive disease; is a developmental and epileptic encephalopathy; is a hypopituitarism
Evidence codes: IEA electronic annotation

Associated genes (1):
- hid1 (HID1 domain containing): implicated via orthology, IEA based on HID1 (Hsa)
